chemokine-mediated signaling pathway (GO:0070098)
Mus musculus, miEAA, GO Annotations indirect mature

microRNAs (86):
mmu-miR-101a-3p, mmu-miR-105, mmu-miR-10a-5p, mmu-miR-10b-5p, mmu-miR-1188-5p, mmu-miR-1192, mmu-miR-122-5p, mmu-miR-124-3p, mmu-miR-128-3p, mmu-miR-129-1-3p, mmu-miR-129-2-3p, mmu-miR-140-5p, mmu-miR-149-5p, mmu-miR-150-5p, mmu-miR-15a-5p, mmu-miR-17-5p, mmu-miR-186-5p, mmu-miR-1896, mmu-miR-1943-5p, mmu-miR-1971, mmu-miR-1981-5p, mmu-miR-205-5p, mmu-miR-208a-5p, mmu-miR-210-3p, mmu-miR-214-3p,
mmu-miR-219a-5p, mmu-miR-27a-3p, mmu-miR-27b-3p, mmu-miR-291a-3p, mmu-miR-294-3p, mmu-miR-295-3p, mmu-miR-296-3p, mmu-miR-297b-3p, mmu-miR-29a-3p, mmu-miR-302a-3p, mmu-miR-302b-3p, mmu-miR-302d-3p, mmu-miR-3059-5p, mmu-miR-3064-5p, mmu-miR-3085-3p, mmu-miR-3086-3p, mmu-miR-3086-5p, mmu-miR-3110-5p, mmu-miR-3112-5p, mmu-miR-329-3p, mmu-miR-33-5p, mmu-miR-339-5p, mmu-miR-340-5p, mmu-miR-3470a, mmu-miR-3471,
mmu-miR-3473c, mmu-miR-3473d, mmu-miR-34b-5p, mmu-miR-362-3p, mmu-miR-376b-3p, mmu-miR-466a-3p, mmu-miR-466d-3p, mmu-miR-466d-5p, mmu-miR-466e-3p, mmu-miR-466f-3p, mmu-miR-466i-3p, mmu-miR-466i-5p, mmu-miR-466k, mmu-miR-466l-5p, mmu-miR-466n-3p, mmu-miR-467f, mmu-miR-467g, mmu-miR-484, mmu-miR-495-3p, mmu-miR-5125, mmu-miR-5127, mmu-miR-532-3p, mmu-miR-592-5p, mmu-miR-665-3p, mmu-miR-669f-3p,
mmu-miR-669m-3p, mmu-miR-669n, mmu-miR-673-5p, mmu-miR-674-5p, mmu-miR-706, mmu-miR-712-5p, mmu-miR-743a-3p, mmu-miR-743b-3p, mmu-miR-758-3p, mmu-miR-761, mmu-miR-9-5p
